Disease: Pancreatic Intraepithelial Neoplasia-1A
Species: Homo sapiens
Database: DisGeNET, all sources
UMLS: C2987142
Class: Neoplastic Process

Score below 0.1, mostly text-mined (6):
CCND1, CCND3, CDKN1A, SMAD4, AGR2, SLC12A9
